GO term: Tic complex
Species: Arabidopsis thaliana
Database: Gene Ontology annotations
Description: The translocon of the inner envelope of chloroplasts, which facilitates the import of proteins across the chloroplast inner membrane.
Identifier: GO:0031897
Synonyms: chloroplast inner membrane translocase complex
Parent terms: is a membrane protein complex; part of chloroplast inner membrane
Aspect: cellular component
Evidence codes: IBA biological aspect of ancestor; IDA direct assay; IPI physical interaction; TAS traceable author statement

Genes annotated directly (7):
- TIC21 (translocon at inner membrane of chloroplasts 21): part of, IDA PMID:19531596; IBA
- TIC40 (hydroxyproline-rich glycoprotein family protein): part of, TAS PMID:15659100
- TIC110 (translocon at the inner envelope membrane of chloroplasts 110): part of, TAS PMID:15659100
- AT3G09860 (actin T1-like protein): part of, IDA PMID:35929083
- CLPC1 (CLPC homologue 1): part of, TAS PMID:15659100
- AT2G43630 (nucleusenvelope protein): is active in, IPI with Tic20-I PMID:39197452
- ycf1: part of, IDA PMID:23372012
